RORC (RAR related orphan receptor C)
Homo sapiens, ChEA3 tissue library, lymphatic

Content: genes co-expressed with the factor in samples of this tissue

Co-expressed genes (299):
TEX30, DCAF11, LINGO4, SELPLG, SIGLEC7, POGLUT2, IL32, AC254944.1, ID2, GPR68, PRAM1, NCR2, TOR1A, CD300C, TMIGD2, SLC35F6, B3GALT5, TXK, PSME2P2, SLA, LPXN, TTC31, TBC1D31, CD58, ELOVL6,
RP11-295B17.6, ACTG1P11, ACTG1P2, PIGS, TMEM229B, PTPN7, NCR1, NCR3, RGS6, GOT2P3, FAM120B, OSTF1, RP11-420H19.3, ATP5F1EP2, RAC2, STN1, MAPKAPK3, KRT81, PPCDC, RP11-196I18.3, JAGN1, PCIF1, ACTBP1, SF3A3P2, SH2D1B,
VCF1, RPA2, TAPBP, KRT86, RBPJ, BACC1, EXOSC3P1, SPDYE21, RP11-12M9.4, EMBP1, CLIC1, KIT, SH3BGRL3, NDUFS8, ISOC1, CATSPER1, RP11-217O12.1, TNFRSF18, SPCS2P4, FIBP, PTGDR, IL4I1, PPP2R5D, MYL12A, UCP2,
RNF4, CCND2, RGS9, RP11-64K7.1, EDC3, NRM, B9D2, ABHD13, FCER1G, CKLF, PIK3CD, FSD1, ATP8B4, EIPR1, GOT2P2, RAP1B, RP4-742C19.12, IFITM1, HPS3, CASP9, ESYT1, ACTBP14, TOMM20P2, CDK2AP2, CKLF-CMTM1,
RCBTB2, CRACR2A, IL2RG, GAB3, STK26, CTC-512J14.7, SLC25A40, ACAA2, MPG, KRT85, PIM2, RABIF, RPA1, CFL1, RP11-452D12.1, STK24P1, TNF, KRT83, EEF1B2P4, AK3P5, SNRPEP2, DAZAP2, OSM, RP11-154D3.1, S100A4,
SLC61A1, PIGM, IGHEP2, PRH1, LZTS1, LIF, TRIM21, SLC35D1, SMAP1, IFITM2, BIVM, CYB561D2, MPZL3, HSPE1-MOB4, CNOT9, CD96, SLC25A35, CARD9, PSMA1, UBB, RUNX2, RPUSD3, MYCBP, PDE6G, HCFC1,
SRI, POLR2G, CMTM6, MRPS36P1, LST1, CTD-2313D3.1, GIT2, ARHGAP9, EEF1A1P14, ACTG1P21, SMIM12, RP11-615J4.4, SIGLEC17P, DPF2, ZBTB16, EXOC2, STAMBPL1, FES, SPN, SCYL3, GDE1, TADA1, YWHAZ, PREX1, STAT1,
STK17B, TNFSF10, AC013264.1, CENPCP1, ACTBP7, RAE1, BMAL1, RP11-599B13.6, TPI1, LILRP2, CISH, ACTBP8, NOD2, GYG1, CD164, CD40LG, ARPC2, MFNG, IRF5, PSME2, YWHAZP6, SLC4A10, POC1B, SLC25A5P1, TRGV9,
BIN2, EFCAB8, NCF4, IL12RB1, RP11-269M20.1, HSH2D, MYD88, AP000350.10, WDR54, KLRB1, UBE2L6, TPMT, ZFP36L1, ACTBP9, PMS2P5, RP11-5N19.3, IFNL1, PPIAP21, CSF2, TNFSF14, RP11-234B24.6, TNFSF11, RP11-109L13.1, POTEKP, MOB3A,
IL26, RP11-307P22.1, GGT1, ASF1B, TRDC, RP11-1094M14.7, CXCR6, IST1, CALHM2, SLC35G6, NPRL2, GGT2P, TIAM1, TMSB4XP4, TMEM216, TRGC1, CD52, SLC35A4, ACTG1P19, MTM1, GU182353.1, CENPK, TES, CTC-554D6.1, ARHGEF6,
ANO7, UEVLD, SACM1L, ALDOAP2, GOLGA8O, TRGV7, SLFN12L, CDC42, RP11-815N9.2, BCAS1, KIFAP3, ARL6IP5, DCUN1D1, YWHAEP7, FAM32A, TSPYL4, PLEKHN1, ANP32E, PSMB1, MYO1F, CENPL, MAD2L1BP, PSMB10, BCAS2P2, KCNAB2,
ORMDL2, PPIAP2, FASLG, AC006033.22, FAM217B, ALDOC, CTD-3214H19.4, GBP5, TAF1B, ENTPD1, ACTG1P23, MYO18B, ATP23, SELENOT, MAP3K7, IL18R1, ZNF16, COMMD8, CTAGE11P, AC010970.2, SNX19P2, KB-1396H2.2, DHX35, C14orf119
